response to retinoic acid
Homo sapiens, Harmonizome dataset GO Biological Process Annotations 2025

Any process that results in a change in state or activity of a cell or an organism (in terms of movement, secretion, enzyme production, gene expression, etc.) as a result of a retinoic acid stimulus. (Gene Ontology, GO_0032526)

Link: http://amigo.geneontology.org/amigo/term/GO:0032526
Set type: biological process
Association: gene-biological process associations from curated gene annotations
Measurement: association by literature curation

Genes (61):
- ABL2 (ABL proto-oncogene 2, non-receptor tyrosine kinase)
- ACER2 (alkaline ceramidase 2)
- ALDH1A2 (aldehyde dehydrogenase 1 family member A2)
- AQP3 (aquaporin 3 (Gill blood group))
- ASCL1 (achaete-scute family bHLH transcription factor 1)
- ASXL1 (ASXL transcriptional regulator 1)
- ATM (ATM serine/threonine kinase)
- BRINP1 (BMP/retinoic acid inducible neural specific 1)
- BRINP2 (BMP/retinoic acid inducible neural specific 2)
- BRINP3 (BMP/retinoic acid inducible neural specific 3)
- CDKN2D (cyclin dependent kinase inhibitor 2D)
- CREB1 (cAMP responsive element binding protein 1)
- CTSH (cathepsin H)
- EPHA3 (EPH receptor A3)
- FZD10 (frizzled class receptor 10)
- FZD4 (frizzled class receptor 4)
- FZD7 (frizzled class receptor 7)
- GATA6 (GATA binding protein 6)
- GSK3B (glycogen synthase kinase 3 beta)
- HSD17B2 (hydroxysteroid 17-beta dehydrogenase 2)
- HTRA2 (HtrA serine peptidase 2)
- LTK (leukocyte receptor tyrosine kinase)
- LYN (LYN proto-oncogene, Src family tyrosine kinase)
- MEIOSIN (meiosis initiator)
- MICB (MHC class I polypeptide-related sequence B)
- MINDY4 (MINDY lysine 48 deubiquitinase 4)
- NDUFA13 (NADH:ubiquinone oxidoreductase subunit A13)
- OVCA2 (OVCA2 serine hydrolase domain containing)
- PAX2 (paired box 2)
- PTK2B (protein tyrosine kinase 2 beta)
- PTK6 (protein tyrosine kinase 6)
- PTK7 (protein tyrosine kinase 7 (inactive))
- RARA (retinoic acid receptor alpha)
- RARG (retinoic acid receptor gamma)
- RBP4 (retinol binding protein 4)
- RET (ret proto-oncogene)
- RORB (RAR related orphan receptor B)
- RXRA (retinoid X receptor alpha)
- SNW1 (SNW domain containing 1)
- SOX9 (SRY-box transcription factor 9)
- SP100 (SP100 nuclear body protein)
- STRA8 (stimulated by retinoic acid 8)
- TBX1 (T-box transcription factor 1)
- TESC (tescalcin)
- TMEM161A (transmembrane protein 161A)
- TRIM16 (tripartite motif containing 16)
- TWF2 (twinfilin actin binding protein 2)
- WNT10B (Wnt family member 10B)
- WNT11 (Wnt family member 11)
- WNT2 (Wnt family member 2)
- WNT3 (Wnt family member 3)
- WNT3A (Wnt family member 3A)
- WNT5A (Wnt family member 5A)
- WNT5B (Wnt family member 5B)
- WNT6 (Wnt family member 6)
- WNT7B (Wnt family member 7B)
- WNT8A (Wnt family member 8A)
- WNT8B (Wnt family member 8B)
- WNT9A (Wnt family member 9A)
- WNT9B (Wnt family member 9B)
- ZNF35 (zinc finger protein 35)
